# retinoic acid biosynthetic process (GO:0002138)

Organism: Homo sapiens
Source: miEAA, GO Annotations indirect mature

microRNAs (55):
hsa-miR-6793-3p, hsa-miR-3928-3p, hsa-miR-603, hsa-miR-6757-3p, hsa-miR-4476, hsa-miR-6749-3p, hsa-miR-4789-5p, hsa-miR-942-3p, hsa-miR-5193, hsa-miR-7-5p, hsa-let-7f-2-3p, hsa-miR-3941, hsa-miR-195-3p, hsa-miR-4287, hsa-miR-3915, hsa-miR-1185-2-3p, hsa-let-7b-3p, hsa-miR-362-3p, hsa-miR-3156-3p, hsa-miR-182-3p, hsa-miR-615-3p, hsa-miR-187-5p, hsa-miR-4689, hsa-miR-5002-5p, hsa-miR-4802-3p,
hsa-miR-4533, hsa-miR-4733-5p, hsa-miR-152-5p, hsa-let-7a-3p, hsa-miR-10a-5p, hsa-miR-4268, hsa-let-7f-1-3p, hsa-miR-98-3p, hsa-miR-8485, hsa-miR-1185-1-3p, hsa-miR-597-3p, hsa-miR-1224-5p, hsa-miR-155-5p, hsa-miR-6832-3p, hsa-miR-4652-3p, hsa-miR-16-2-3p, hsa-miR-621, hsa-miR-2355-5p, hsa-miR-4685-3p, hsa-miR-329-3p, hsa-miR-4301, hsa-miR-204-5p, hsa-miR-660-3p, hsa-miR-193b-3p, hsa-miR-6858-5p,
hsa-miR-3679-3p, hsa-miR-6876-5p, hsa-miR-9-5p, hsa-miR-1304-5p, hsa-miR-211-5p
